Organism: Homo sapiens
Source: miEAA, miRTarBase mature

microRNAs (17):
hsa-miR-5579-3p, hsa-miR-6749-3p, hsa-miR-576-5p, hsa-miR-150-3p, hsa-miR-208b-5p, hsa-miR-4263, hsa-miR-660-3p, hsa-miR-4691-5p, hsa-miR-208a-5p, hsa-miR-6509-3p, hsa-miR-4436b-5p, hsa-miR-374c-3p, hsa-miR-6083, hsa-miR-6792-3p, hsa-miR-3692-3p, hsa-miR-1263, hsa-miR-5193

microRNA set: STXBP5L
